Organism: Homo sapiens
Source: ENCODE eCLIP, as collected in the RBP Gene Set Collection v1.0
Content: genes whose RNA carries reproducible eCLIP peaks of the protein in the named cell line

Bound RNAs (894):
PSME2, TMEM259, TOX4, SPECC1L, HNRNPA2B1, ANKRD17, DGCR8, NAP1L4, GIGYF1, HDAC1, MACF1, KMT2D, USP24, HNRNPDL, PRRC2C, GRB7, ATRX, IQGAP3, PRKCSH, SEC31A, HSP90AA1, STX16-NPEPL1, PPP4R3B, U2AF2, PEG10,
STIP1, MYO5C, SF3B2, MYO6, HELZ, MYH10, CHRD, CTTN, SUPT5H, PABPN1, SORBS3, PPP6R2, SPATS2L, PRPF8, MAT2A, RAN, GGA1, OGT, CTNNA1, PDIA4, SNHG25, ARHGEF40, EIF4G1, PFDN5, PRPSAP1,
RPS6KA3, HDLBP, FRAS1, RBM28, TRAF4, FARP1, ROBO1, PLCG1, TTC17, PLK1, EHBP1, CRYBB2P1, MCM4, GABPB1-AS1, NCOR1, ACAA1, HNRNPLL, POLE, URI1, PRRC2A, DOCK1, ENC1, C5, WTAP, RIF1,
GOLGA8B, CENPT, DARS1, SLC23A2, PLXND1, XPO1, ATP7B, DHX16, TMEM184A, ZNF512, DIS3L2, CPSF7, HSP90AB2P, RBM33, MLLT6, KLC1, SMAD4, CLK1, ASPH, BCCIP, ATM, SLC26A6, ABCG5, SPIRE2, VSNL1,
IARS1, GMDS, SSR1, CDK16, ETV4, DDX42, MATR3, NKTR, SCML1, TARBP1, ITPR2, FTCD, CROCCP2, GTF3C1, NR1H4, NSD2, SMARCE1, TCERG1, NUCKS1, AARS1, EXOSC10, ACACA, RBM6, PTBP1, MCF2L,
CHD8, FAM193A, DAZAP1, MYH9, PCF11, CPSF6, SET, ANP32A, LSM4, RNF216, PRMT1, TRA2B, HNRNPAB, HSP90AB1, ZC3H14, EPB41L2, HNRNPUL2-BSCL2, APOC4-APOC2, LRP5, MESD, PROX1, SAFB, CSNK1D, ABCA1, SRCAP,
RALGAPA2, GTF2I, TRMT11, H2BC8, DEK, SHANK2, MAT1A, THRAP3, MYO18A, MTUS1, CDK12, LPIN3, CAD, SERBP1, NOP58, PNPLA3, CHDH, HNRNPUL1, ARHGEF10L, PYCR1, ACTN4, CEP95, PKD1P6, SMARCC2, TRIO,
ARL6IP4, MST1P2, CSDE1, TIAL1, TRIP10, HIPK2, CSNK2B, SLC5A6, DDRGK1, NFAT5, ARFGAP1, CALR, UBR4, ENO2, SEPTIN10, STX16, ACSF2, FKBP10, NDUFS2, FANCA, AUP1, STAG3L5P, RPL41, RFC1, CIRBP,
ARPC3, RBM14, AP1G2, SRSF3, KHDRBS1, AKAP9, UBR5, CRACR2B, BRD2, BRD8, SLC38A2, BRD3, UBFD1, MAP4K4, CHD6, FGL1, F5, PLD1, SUPT6H, PRODH2, GLYCTK, ARL6IP1, HDAC2, GOLIM4, DMTF1,
G3BP2, USP34, NINL, HEXD, ETAA1, PLCB1, ACADVL, RHBG, PROC, SUPT16H, RABGGTA, ZKSCAN1, SOS1, ITCH, RPS24, NMT1, PDXDC1, TFB1M, SNRNP70, MED24, PLCXD2, CNNM3, SON, GSTO1, WDR59,
PSMA7, GREB1, NRDC, MTA1, RPL22, PHPT1, SH3PXD2A, TPX2, RALY, PLEKHB2, IST1, LUC7L, CHD7, ANPEP, WDR6, TPM2, SBF1, SAP30BP, HNRNPR, C2orf42, EFTUD2, TPM1, SORBS2, SMARCC1, CANX,
EHMT1, IP6K2, SPTBN1, PDIA6, ASGR2, KPNB1, SRRM1, MRPS5, SNRPD1, PMM2, PAXBP1, AGPS, ODF2, PPP1R9A, EPS8L2, CFDP1, ACSS2, SRPK1, PNPLA2, DDX17, ATP6V1G1, ARGLU1, ZNF512B, ACTN1, PHRF1,
SSB, DOCK5, ARHGAP18, WWC2, SCMH1, EFNA1, SRC, FBXO9, GLYR1, DPP4, RAD21, PWWP3A, RCN2, EIF4A2, LAMB1, HSD17B4, STARD4, SPECC1L-ADORA2A, KDM3A, HNRNPD, NCBP2, RBM5, SLC12A7, SRSF5, NOL11,
DKC1, NRBP1, UCKL1, BRD4, GANAB, UBE2O, APOC2, AGFG1, PKD1P3, PFDN4, POLR3E, SRSF2, RBM17, PAIP2, SLC39A7, NELFCD, UBE2G2, GDI2, PCED1A, KIF5B, ATN1, CEP250, H2AC7, ASXL1, CHD1L,
EEF1B2, SLF2, IPO7, BRWD1, ASGR1, GNL3, ANKRD11, COL9A3, RBM14-RBM4, MIR6843, HIF1A, MALRD1, BIRC5, SDF4, UBAP2L, LGR5, SPTAN1, PRP4K, PEG3, SDHAP4, ACAP3, RERE, ENOSF1, IGF2R, UBN1,
CLK2, SPHK1, CIC, GUSBP1, ORC2, RSL1D1, KLHDC2, LCAT, ZNF331, DQX1, PLXNB2, INF2, NGDN, PDIA3, ASPSCR1, CPNE1, RASSF4, SLC7A6, MAN2C1, MAPRE1, TBC1D8, HMGB2, METTL22, MCM7, XYLB,
TGFBI, LARS1, DVL3, SLC7A5P2, GPAM, RAB17, SETD5, SRRM2, TNRC18, MTDH, NUCLEOLIN, UTRN, DHX38, KIF22, ARFGEF2, ANKHD1, CYP2W1, GMNN, ILF3, CPSF1, DST, AMBRA1, NOP56, TGOLN2, MLLT10,
ING5, PABPC1L, SIN3B, COL18A1, MED13L, UTP18, NID1, ITIH3, SNHG14, NPIPP1, H1-2, NPHP3-ACAD11, RELN, HNRNPH1, LTV1, B4GALNT4, ZMYND8, CDC37, CREB3L2, YEATS2, RABL6, PNN, CCDC183, GOLGA3, TRMT1,
AGRN, RPL35, PAH, GPBP1L1, MRPS25, FBXO31, DDX46, WSB1, PHKG2, LRP1, KAT2A, DYNC1H1, CLASRP, SIRAL2, CABIN1, NFIA, GGNBP2, MIA2, RBM19, ASMER1, DCAF8, SKI, ACAD11, SS18L1, ATXN2L,
GGT7, DGKD, BCL2L2-PABPN1, PELP1, GOSR2, CTDSP1, SRSF4, SPG7, RNF31, PNISR, COPA, FMNL2, MOB1A, DCTN1, SRSF1, SRP54, FREM1, CHMP4A, TRIM24, DTYMK, GGA2, SCAF8, H1-4, RTKN, DUS1L,
NPEPL1, GSDMD, EPB41L5, LRRC41, DHX15, STK11, BNIP3, ANKRD36, PCSK6, MARCHF7, SNX6, UQCRB, MST1, LONP1, KHSRP, AHSA2P, PHKA2, HMGCR, STAT2, ACIN1, GMDS-DT, ZNF207, RBM39, GIGYF2, UBXN4,
PLXNB1, OGA, PHF3, LAMC1, TRIP12, DOT1L, KHDC4, PRRC2B, HECTD1, HTT, CCDC93, XRCC5, HSP90B1, NUP107, FGFR3, PPP4R3A, ERCC3, SEMA3B, RPTOR, PRKDC, IQGAP2, TBCA, HNF4A, SF3B3, STAT6,
LEO1, RAPGEF5, TTC21B, PTMA, EIF3B, CHKA, FDPS, ZFC3H1, GSPT1, DLC1, IWS1, PHGDH, ATG4B, MSH5-SAPCD1, CDK5RAP3, ARPC4, ARAP1, SF3B1, CBX4, AQR, PTMS, GDPD5, PIK3CB, LMO7, NUBPL,
ZIM2, SERF2, NKD1, DDX24, CFLAR, STAG3L5P-PVRIG2P-PILRB, NARF, PPP6R1, RTEL1-TNFRSF6B, MLXIPL, PCM1, CHD2, EWSR1, PTK2, FUS, SARS1, NIPSNAP1, RECQL4, PRPF6, ANP32B, LUC7L3, ANKZF1, MTG1, PDS5A, LSM14A,
PRPF40A, ZNF587B, ZFR, TNS3, IPO5, AURKB, CYTH2, CAST, PUM1, HNRNPUL2, PPM1G, U2SURP, PIEZO1, METTL3, MIR103A2, LINC01572, HNRNPH3, BUB1B, PDXK, MOV10, INTS11, DLGAP4, TMEM214, ERICH1, EXOC4,
PSME3IP1, CCNL2, KNOP1, DDX39B, HDAC6, FUBP1, SF1, SMARCA1, PHIP, B3GNT2, EXOC7, DSP, EIF2B4, ATP5ME, ILF2, SMG1P3, CLU, FTX, SOD1, ABCC2, CALCRL-AS1, TIA1, MSH5, CHD4, CALD1,
SMG1, PI4KAP1, TPM3, C11orf58, PHLDB2, PPP1CB, QKI, PYGL, FAT1, PVT1, ELP1, CCNL1, RPS4Y1, FGFR4, NUDC, INO80E, KCNQ1OT1, TENT4A, CHTF18, FASN, PIKFYVE, RNF213, SEMA4G, RTEL1, COL27A1,
NPLOC4, CNN3, SKIC2, PRC1, L3MBTL1, TSC2, NARS1, NONO, SNX5, CDK5RAP2, SMC1A, RAB11FIP3, NSMF, EIF3A, ZC3H7A, SLC13A3, RECQL5, FDFT1, HGD, RPRD1B, ETFB, CUL4A, GCN1, AAMP, SEPTIN9,
LAMA5, KLC4, NASP, NEDD9, IGF2BP2, AMPD2, CNOT1, LINC01348, YTHDC1, TBCK, ITIH2, MTSS2, DDX56, CLASP1, MCM3, UBE3A, NUMA1, UMPS, CFI, LSS, ABCC6, SNRNP200, PCYT2, SPRED2, GOLGA1,
AGO3, TBCD, PFAS, DDX55, NPM1, MIB2, RPL19, HSPA5, ATP6V1G2-DDX39B, TPR, GLG1, MAP4, PKD1P6-NPIPP1, ANP32E, EIF3G, IL6ST, MORF4L2, KDM1A, GOLGA4, NME4, FNDC3B, KTN1, YWHAE, CCT5, HNRNPM,
RHOT2, AKAP17A, SLC2A4RG, YWHAQ, GTPBP2, PSME4, MRNIP, CLTC, DYNC1LI2, COPS5, CLCN6, RBM3, EAPP, KDM5A, LENG8, TTC3, FAM169A, SLC5A9, ASMTL-AS1, PRKRIP1, MAGED2, DDI2, HGFAC, CYP4F12, APLP2,
IQSEC1, ABCD4, SEC13, TAF1D, SFPQ, SOX12, NUP85, ANXA2, TTC38, NOL4L, BAZ1B, BIRC6, MED13, DDX5, TNRC6A, ARPC4-TTLL3, UTP6, NOL7, PSMD6, RBBP6, NPIPA1, PKP4, TCF25, PANK2, FBXO44,
LRPPRC, ZSWIM8, ZNF586, KANK1, AGAP1, TEX22, SLC12A4, ERP29, LMAN1, SCAF11, FNBP4, ANKHD1-EIF4EBP3, NECAB3, ARHGAP11B, ARID3A, NAP1L1, H2BC5, NRIP1, FZD5, MARS1, BPTF, MBTPS1, P3H1, CHKB, TOP1,
VAV2, RNU6-9, THOC1, CALM1, SUGP2, ROCK2, RRP1B, SLC22A31, RPL31, HP1BP3, KIZ, TAF15, IREB2, ATRN, TOP2A, RRBP1, HNRNPK, HDGF, OSBPL2, SLC17A9, EIF5, SUN1, CCDC50, THOC2, RRM2,
PCGF5, ABCC1, PSME1, RBM25, DHRS2, EIF4A1, SRSF7, MINK1, MAPK8IP3, CREBZF, ZNF451, IGF2BP1, HNRNPU, SCFD1, DIDO1, TJP2, AFDN, AP3D1, EZH2, STT3A, XGY2, TRPC4AP, ATAD2, CLUHP3, SSRP1,
ZNF638, ENPP3, CAPRIN1, TNFRSF10B, VIL1, EXOC3L4, EIF2AK2, TRIM25, SRSF11, SENP3-EIF4A1, AKT1, STK25, HUWE1, CHKB-CPT1B, DCDC2, PFKL, TTC31, HMGN1, PPP6R3

RNA-binding protein and cell line: UCHL5 HepG2
